GO term: deltoid tuberosity development
Species: Rattus norvegicus
Database: Gene Ontology annotations
Description: The process whose specific outcome is the progression of the deltoid tuberosity over time, from its formation to the mature structure. The deltoid tuberosity is the region on the shaft of the humerus to which the deltoid muscle attaches. The deltoid tuberosity develops through endochondral ossification in a two-phase process; an initiating tendon-dependent phase, and a muscle-dependent growth phase.
Identifier: GO:0035993
Parent terms: is a animal gross anatomical part developmental process; part of limb development; part of bone development
Aspect: biological process
Evidence codes: ISO sequence orthology; ISS sequence or structural similarity

Genes annotated directly (3):
- Pitx2 (paired-like homeodomain 2): involved in, ISO
- Bmp4 (bone morphogenetic protein 4): involved in, ISS; ISO
- Scx (scleraxis bHLH transcription factor): involved in, ISO
